# short-chain fatty acid catabolic process

Organism: Bos taurus
Source: Gene Ontology annotations
Aspect: biological process
Evidence codes: IBA biological aspect of ancestor

The chemical reactions and pathways resulting in the breakdown of a short-chain fatty acid. A short-chain fatty acid has an aliphatic tail containing fewer than 6 carbons.

Genes annotated directly (1):
- LOC508916 (carboxylesterase 1-like): involved in, IBA

Further genes annotated to more specific terms (1):
- ACADS (acyl-CoA dehydrogenase short chain)

Identifier: GO:0019626
Synonyms: short-chain fatty acid breakdown; short-chain fatty acid catabolism; short-chain fatty acid degradation
Parent terms: is a fatty acid catabolic process; is a short-chain fatty acid metabolic process
Child terms with annotated genes: butyrate catabolic process (1)
